microRNA set: GO0016236 macroautophagy
Species: Mus musculus
Database: miEAA, miRWalk GO mature

microRNAs (4):
mmu-miR-324-3p, mmu-miR-340-5p, mmu-miR-362-5p, mmu-miR-758-3p
